# retrograde amnesia

Organism: Danio rerio
Source: Alliance of Genome Resources disease annotations
Evidence codes: IEA electronic annotation

An amnestic disorder that involves a loss of one's pre-existing memories to conscious recollection.

Associated genes (2):
- ptgs2a (prostaglandin-endoperoxide synthase 2a): implicated via orthology, IEA based on Ptgs2 (Rno)
- ptgs2b (prostaglandin-endoperoxide synthase 2b): implicated via orthology, IEA based on Ptgs2 (Rno)

Identifier: DOID:4543
Synonyms: Pre-Ictal Amnesia; pre-ictal amnesias; Pre Ictal Memory Loss; Pre-Ictal Memory Losses; Retrograde Amnesias; Retrograde Memory Loss
Parent terms: is a amnestic disorder
